Organism: Rattus norvegicus
Source: Rat Genome Database disease ontology annotations
Evidence codes: ISO sequence orthology

Genes annotated directly (1):
- RT1-Ba (RT1 class II, locus Ba): susceptibility, ISO PMID:29795056

Disease: Spinal Tuberculoses
Osteitis or caries of the vertebrae, usually occurring as a complication of tuberculosis of the lungs.
Identifier: DOID:9006265
Synonyms: Pott's Disease; Pott's Paraplegia; Pott Disease; Potts Disease; Spinal Tuberculosis
Parent terms: is a skeletal tuberculosis; is a spondylitis
